phototransduction, visible light (GO:0007603)
Drosophila melanogaster, FlyEnrichr library GO Biological Process 2018

Set type: genes annotated to a Gene Ontology biological process

Genes (19):
- Gprk1 (G protein-coupled receptor kinase 1)
- ninaB (neither inactivation nor afterpotential B)
- trp (transient receptor potential)
- Galphaq (G protein alpha subunit q)
- PIP5K59B (Phosphatidylinositol 4-phosphate 5-kinase 59B)
- norpA (no receptor potential A)
- ninaD (neither inactivation nor afterpotential D)
- Xport-A (exit protein of rhodopsin and TRP A)
- ogre (optic ganglion reduced)
- rdgA (retinal degeneration A)
- Inx3 (Innexin 3)
- ninaA (neither inactivation nor afterpotential A)
- Cam (Calmodulin)
- ninaC (neither inactivation nor afterpotential C)
- Gbeta76C (G protein beta subunit 76C)
- Rh7 (Rhodopsin 7)
- Gycalpha99B (Guanylyl cyclase alpha-subunit at 99B)
- trpl (transient receptor potential-like)
- rdgB (retinal degeneration B)
